Organism: Caenorhabditis elegans
Source: Gene Ontology annotations
Aspect: molecular function
Evidence codes: EXP inferred from experiment; IBA biological aspect of ancestor; IDA direct assay; IEA electronic annotation; IGI genetic interaction; ISS sequence or structural similarity

Genes annotated directly (6):
- fat-6 (Delta(9)-fatty-acid desaturase fat-6): enables, IGI with SGD:S000003023 PMID:10872837; IEA; IBA
- fat-5 (Delta(9)-fatty-acid desaturase fat-5): enables, IBA; ISS PMID:10872837
- fat-4 (Delta(5) fatty acid desaturase fat-4): enables, IDA PMID:9917342
- fat-3 (Delta(6)-fatty-acid desaturase fat-3;Fatty acid desaturase domain-containing protein): enables, IDA PMID:9480865
- fat-7 (Delta(9)-fatty-acid desaturase fat-7): enables, IDA PMID:10872837; EXP PMID:16839188; EXP PMID:29237573; IEA; 1 more
- fat-2 (Delta(12) fatty acid desaturase fat-2;Fatty acid desaturase): enables, IDA PMID:10775428

GO term: stearoyl-CoA 9-desaturase activity
Catalysis of the reaction: 2 Fe(II)-[cytochrome b5] + 2 H+ + O2 + octadecanoyl-CoA = (9Z)-octadecenoyl-CoA + 2 Fe(III)-[cytochrome b5] + 2 H2O.
Identifier: GO:0004768
Parent terms: is a acyl-CoA desaturase activity
